SENP3-EIF4A1 (Homo sapiens): relations recorded in curated interaction databases

SENP3-EIF4A1 interacts with HNRNPH1 (BioGRID) [PMID 26760575]; MYC (BioGRID) [PMID 36424410]; TRIM25 (BioGRID) [PMID 29117863]; TRIM67 (BioGRID) [PMID 36215168].